Organism: Nakaseomyces glabratus CBS 138
Source: Gene Ontology annotations
Aspect: biological process
Evidence codes: IEA electronic annotation

Genes annotated directly (2):
- CAGL0B04037g: acts upstream of or within, IEA
- CAGL0D05478g: acts upstream of or within, IEA

GO term: positive regulation of transcription elongation by RNA polymerase II
Any process that activates or increases the frequency, rate or extent of transcription elongation, the extension of an RNA molecule after transcription initiation and promoter clearance by the addition of ribonucleotides, catalyzed by RNA polymerase II.
Identifier: GO:0032968
Synonyms: positive regulation of RNA elongation from RNA polymerase II promoter; positive regulation of transcription elongation from RNA polymerase II promoter
Parent terms: is a positive regulation of DNA-templated transcription, elongation; is a regulation of transcription elongation by RNA polymerase II; is a positive regulation of transcription by RNA polymerase II
Regulates: positively regulates transcription elongation by RNA polymerase II
